GO term: leukotriene B4 12-hydroxy dehydrogenase activity
Species: Homo sapiens
Database: Gene Ontology annotations
Description: Catalysis of the reaction: leukotriene B4 + NADP+ = 12-oxo-leukotriene B4 + NADPH + H+.
Identifier: GO:0097257
Synonyms: leukotriene B4 12-hydroxydehydrogenase activity
Parent terms: is a oxidoreductase activity, acting on CH-OH group of donors
Aspect: molecular function
Evidence codes: IEA electronic annotation; ISS sequence or structural similarity

Genes annotated directly (1):
- PTGR1 (prostaglandin reductase 1): enables, ISS; IEA
